GO term: RNA 2',3'-cyclic phosphatase activity
Species: Danio rerio
Database: Gene Ontology annotations
Description: Catalysis of the reaction: a 3'-end 2',3'-cyclophospho-ribonucleotide-RNA + 2 H2O = a 3'-end ribonucleotide-RNA + phosphate + H+.
Identifier: GO:0160272
Parent terms: is a phosphatase activity; is a catalytic activity, acting on RNA
Aspect: molecular function
Evidence codes: IBA biological aspect of ancestor; ISS sequence or structural similarity

Genes annotated directly (1):
- angel2 (angel homolog 2 (Drosophila)): enables, ISS; IBA
